Transcription factor: ZNF610 (zinc finger protein 610)
Species: Homo sapiens
Database: ChEA3 tissue library, brain
Content: genes co-expressed with the factor in samples of this tissue

Co-expressed genes (300):
RP11-313C15.2, CH507-42P11.2, KRT8P33, OR8I2, KCNA6, KRT8P21, RP11-432B6.1, KCNK17, SLC39A10, AASS, SOX4, PVRIG, CDKL1, ADGRD1, HSF2BP, CYSLTR2, MEIOC, RFTN1P1, THAP12P9, TCF23, RP1-76C18.1, GALR1, PABPC1P11, ZNF286A, RP3-348I23.3,
TCF4, OR51K1P, PLXNA2, CHD7, MGAT4EP, KPNA6, PAPOLG, COLEC11, NEURL3, OLA1P3, AKR1B15, PDE6A, NHSL1, RDH16, ARID2, PTPN7, ARL17B, TEX35, NOS2P3, PTBP2, STK31, WASHC5, USP31, MOB1B, CHP2,
MTND4P30, CLVS1, KIR3DX1, MTUS1, KLF8P1, MDM4, RP11-307A17.2, RP11-74M13.4, SHISAL2A, RP11-453O22.1, TUBB8P2, DAAM1, TPH2, GCSAML, ASB4, BROX, TRA2A, LRRC10, BCL10, INTS6, CIROZ, RP11-268I9.1, ZNF562, VRK3, UGT1A1,
GIPR, TCAM1P, ARL4D, LDHAL6CP, TOB1, RNF223, EPPIN, CTCFL, CCL28, HELB, KLK8, SRSF6, IZUMO2, PIGR, GOLGA2P11, RPL36P19, TMPRSS11BNL, IL21, HTN1, ANKRD20A19P, SLC5A1, ZNF568, EFCAB3, C1orf56, POTEC,
POU5F2, GNG8, ACER1, EIF3EP2, CSNK1A1, TRAPPC3L, ST8SIA6, CTSLP2, PRRG4, C2orf68, A1CF, SPIB, SOX11, LINC02898, CASP14, FABP2, DPYSL2, CYP4F11, CCDC38, CHEK2, HCAR1, KCNA7, ALPK1, RP11-568K15.1, CDK4P1,
RP11-295P9.13, ARHGAP15, PHIP, GGT6, CTAGE7P, CTD-2554C21.2, PGAP1, POGLUT1, AL365202.1, CATSPERB, NXNL2, TMEM209, NLRP12, ANKRD10, ZNF286B, ZC3H11D, MYOM3, CFAP221, CELA3B, SEC14L6, MRLN, SLC22A11, PRSS12, MTF2, TMEM182,
FAM117B, ZNF292, GART, MCOLN3, F2RL3, CBR4, RP11-286N22.8, CDIN1, CREB1, ACSM2A, RP5-1000K24.2, TOGARAM2, TMPRSS11B, ACSM2B, IKZF3, FCAR, MRPS21P9, SLC25A45, PKD1L2, MMP8, CTAGE1, SPINK13, TGFBR1, SFXN2, ZC3H12D,
SLC35D4, CEP95, LRRC74B, NANOG, AMD1P4, CTD-2311B13.10, FCRL1, LYL1, SAR1A, NOTO, SLC15A1, SYCP1, TNIP3, RBM6, TCAF2, TIGD1, ZNF891, SIGLEC8, SLFN12L, SLC30A2, SACK1F, DELEC1, FFAR4, TMEM105, CWF19L1,
CTD-2206N4.4, C8orf34, NUSAP1, ZNF969P, NSUN7, IL2RG, GADL1, RP11-582E3.5, NIBAN3, FBXO48, FLAD1, INSL6, ASCC1, TECRL, CNGB1, SRSF10, TRIM73, ADH4, AKR1D1, CRB1, MAP1B, RP11-252A24.2, DRC3, HYAL4, CABP4,
FER, HMGN2, DYNAP, NOX5, RP11-455G16.1, NUDT19, VNN3P, LY9, SPATA6L, MAML2, RP11-484L7.2, MORN3, TMPRSS4, PAN3, AC002429.5, PCMTD2, AVPR1A, IYD, TMEM184A, ANAPC15, ANGPT4, QSER1, PARP15, C2orf81, SMURF2,
MAP4K5, NFIA, CASP2, MLLT10, MAPK1IP1L, DDX47, CYP1A2, HTRA4, H3-3B, SPN, ZNF638, RANBP17, STRN3, TMEM236, EFCAB6, ITK, MARCKSL1P2, MCTP2, XKR5, PPP6R3, AEBP2, RP11-163E9.1, IGDCC4, KDM5B, POGZ,
RP11-15G8.1, PTGR3, POLR2B, GTF2IP7, CPN2, KCNK6, CRX, CHIT1, INO80D, RP11-12A20.6, G2E3, ADRB3, RP11-749H20.3, TMEM33, HAVCR2, NUP107, ZCCHC10, AICDA, ZNF490, AK9, PCMTD1, ETNK1, CLN5, SYNE2, IQCF3
